colon adenoma
Danio rerio, Alliance of Genome Resources disease annotations

A colonic benign neoplasm that has material basis in epithelial tissue with glandular origin.

Identifier: DOID:0050912
Parent terms: is a colonic benign neoplasm; is a adenoma
Evidence codes: IEA electronic annotation

Associated genes (9):
- ccnd2b (cyclin D2, b): marker via orthology, IEA based on CCND2 (Hsa)
- chka (choline kinase alpha): marker via orthology, IEA based on CHKA (Hsa)
- rbp4 (retinol binding protein 4, plasma): marker via orthology, IEA based on RBP4 (Hsa)
- rac1b (Rac family small GTPase 1b): marker via orthology, IEA based on RAC1 (Hsa)
- ccnd1 (cyclin D1): marker via orthology, IEA based on CCND1 (Hsa)
- tet2 (tet methylcytosine dioxygenase 2): marker via orthology, IEA based on TET2 (Hsa)
- axin2 (axin 2 (conductin, axil)): marker via orthology, IEA based on AXIN2 (Hsa)
- ccnd2a (cyclin D2, a): marker via orthology, IEA based on CCND2 (Hsa)
- rac1a (Rac family small GTPase 1a): marker via orthology, IEA based on RAC1 (Hsa)
